regulation of potassium ion transmembrane transport
Homo sapiens, Gene Ontology annotations

Any process that modulates the frequency, rate or extent of potassium ion transmembrane transport.

Identifier: GO:1901379
Synonyms: regulation of potassium ion membrane transport
Parent terms: is a regulation of potassium ion transport; is a regulation of monoatomic cation transmembrane transport
Regulates: regulates potassium ion transmembrane transport
Child terms with annotated genes: negative regulation of potassium ion transmembrane transport (22); positive regulation of potassium ion transmembrane transport (24); regulation of potassium ion import (9); regulation of potassium ion export across plasma membrane (12)
Aspect: biological process
Evidence codes: IBA biological aspect of ancestor; IDA direct assay; IEA electronic annotation; IMP mutant phenotype; ISS sequence or structural similarity; TAS traceable author statement

Genes annotated directly (28):
- CD63 (CD63 molecule): acts upstream of or within, IDA PMID:15647390
- KCNH2 (potassium voltage-gated channel subfamily H member 2): involved in, IDA PMID:11953308
- KCNN2 (potassium calcium-activated channel subfamily N member 2): involved in, IDA PMID:17110593
- OXSR1 (oxidative stress responsive kinase 1): involved in, TAS PMID:18843116; IEA
- KCNAB3 (potassium voltage-gated channel subfamily A regulatory beta subunit 3): involved in, IBA
- KCNG1 (potassium voltage-gated channel modifier subfamily G member 1): involved in, ISS; IEA
- KCNE1 (potassium voltage-gated channel subfamily E regulatory subunit 1): involved in, IDA PMID:10400998
- CACNA1D (calcium voltage-gated channel subunit alpha1 D): involved in, ISS (occurs in cardiac muscle cell); IEA
- DPP6 (dipeptidyl peptidase like 6): involved in, IDA PMID:18364354; ISS; IBA
- KCNC1 (potassium voltage-gated channel subfamily C member 1): involved in, IEA
- KCNG4 (potassium voltage-gated channel modifier subfamily G member 4): involved in, IDA PMID:19074135
- KCNS2 (potassium voltage-gated channel modifier subfamily S member 2): involved in, ISS; IEA
- KCNS1 (potassium voltage-gated channel modifier subfamily S member 1): involved in, IDA PMID:10484328; ISS; IEA
- YWHAE (tyrosine 3-monooxygenase/tryptophan 5-monooxygenase activation protein epsilon): involved in, IDA (has input KCNH2) PMID:11953308
- KCNAB1 (potassium voltage-gated channel subfamily A regulatory beta subunit 1): involved in, IBA
- KCNAB2 (potassium voltage-gated channel subfamily A regulatory beta subunit 2): involved in, IDA PMID:7649300; IBA
- KCNIP4 (potassium voltage-gated channel interacting protein 4): involved in, ISS; IBA; IEA
- KCNE5 (potassium voltage-gated channel subfamily E regulatory subunit 5): involved in, IDA PMID:12324418; IDA PMID:21493962
- KCNIP1 (potassium voltage-gated channel interacting protein 1): involved in, IDA PMID:10676964; IDA PMID:17187064; IBA
- KCNIP2 (potassium voltage-gated channel interacting protein 2): involved in, IDA PMID:21493962; ISS; IBA; IEA
- KCNS3 (potassium voltage-gated channel modifier subfamily S member 3): involved in, ISS
- STK39 (serine/threonine kinase 39): involved in, TAS PMID:18843116; IEA
- GNB2 (G protein subunit beta 2): involved in, IMP PMID:28219978
- KCNIP3 (potassium voltage-gated channel interacting protein 3): involved in, ISS; IBA; IEA
- KCNG3 (potassium voltage-gated channel modifier subfamily G member 3): involved in, IDA PMID:19074135
- RGS4 (regulator of G protein signaling 4): involved in, IEA
- DPP10 (dipeptidyl peptidase like 10): involved in, ISS; IBA
- KCNE2 (potassium voltage-gated channel subfamily E regulatory subunit 2): involved in, IDA PMID:10219239

Further genes annotated to more specific terms (36):
- FHL1 (four and a half LIM domains 1)
- KCNRG (potassium channel regulator)
- BIN1 (bridging integrator 1)
- ANO6 (anoctamin 6)
- KCNN4 (potassium calcium-activated channel subfamily N member 4)
- MIR21 (microRNA 21)
- LGI1 (leucine rich glioma inactivated 1)
- FLNA (filamin A)
- MIR29B1 (microRNA 29b-1)
- ATP1B1 (ATPase Na+/K+ transporting subunit beta 1)
- ANK3 (ankyrin 3)
- CAV3 (caveolin 3)
- ANK2 (ankyrin 2)
- KCNE3 (potassium voltage-gated channel subfamily E regulatory subunit 3)
- MIR26A1 (microRNA 26a-1)
- OPRK1 (opioid receptor kappa 1)
- DLG1 (discs large MAGUK scaffold protein 1)
- ADAM23 (ADAM metallopeptidase domain 23)
- KCNC2 (potassium voltage-gated channel subfamily C member 2)
- CAV1 (caveolin 1)
- ATP1B3 (ATPase Na+/K+ transporting subunit beta 3)
- ATP1B2 (ATPase Na+/K+ transporting subunit beta 2)
- NEDD4 (NEDD4 E3 ubiquitin protein ligase)
- WWP2 (WW domain containing E3 ubiquitin protein ligase 2)
- MIR30D (microRNA 30d)
- MIR103A1 (microRNA 103a-1)
- AMIGO1 (adhesion molecule with Ig like domain 1)
- NOS1AP (nitric oxide synthase 1 adaptor protein)
- NEDD4L (NEDD4 like E3 ubiquitin protein ligase)
- AKAP7 (A-kinase anchoring protein 7)
- KCNQ1 (potassium voltage-gated channel subfamily Q member 1)
- MIR212 (microRNA 212)
- KCNJ2 (potassium inwardly rectifying channel subfamily J member 2)
- WNK4 (WNK lysine deficient protein kinase 4)
- NPPA (natriuretic peptide A)
- AKAP6 (A-kinase anchoring protein 6)
